cuticle pattern formation
Arabidopsis thaliana, Gene Ontology annotations

The regionalization process that gives rise to the patterns of cell differentiation in the cuticle.

Identifier: GO:0035017
Parent terms: is a regionalization; part of cuticle development
Aspect: biological process
Evidence codes: IMP mutant phenotype

Genes annotated directly (2):
- MYB106 (myb domain protein 106): involved in, IMP PMID:23709630
- MYB16 (myb domain protein 16): involved in, IMP PMID:23709630
